Organism: Homo sapiens
Source: Enrichr library MAGMA Drugs and Diseases
Set type: genes mapped to variants associated with a trait
Resource: https://github.com/nybell/drugsets/tree/main/DATA/GENESETS

Genes (9):
KDM4E, HPGD, ALDH1A1, MTHFR, KDM4A, MAPT, DDC, HSD17B10, EHMT2

Gene list: Aromatic L Amino Acid Decarboxylase Inhibitor
